# BL5687 (ANKRD57)

Organism: Homo sapiens
Source: Harmonizome dataset NURSA Protein Complexes
Set type: protein complex
Association: protein-protein complex associations by identification of protein in complex recovered using IP-MS
Measurement: protein complex by immuno-precipitation followed by mass spectrometry

Genes (217):
EXOC4, DAB2, CPS1, ESYT1, FLYWCH2, KPNB1, NCAPG, NUDC, RBBP5, MON2, IARS1, YWHAH, EIF3F, PUF60, STRIP1, PCBP1, EEF1A1, SAR1A, CCT8, C4B, API5, LMNA, DVL3, TBC1D15, TRIP13,
RBBP4, PDIA6, HSPA5, SMC4, CDC5L, KNSTRN, TNPO1, HSPB1, PHGDH, EIF4G1, FHL3, CCAR2, EPPK1, TFAP4, INF2, DNM2, PCBP2, MLH1, MYL6B, DDX19A, TUBA1B, AHSA1, PCMTD1, U2AF1, AP2B1,
CSE1L, CPSF7, DDX39A, CUL4A, KPNA1, MARS1, MYO1E, IQGAP1, HSP90AB1, UBE2M, ANXA11, CTNNA1, TRIM21, PFKP, MLKL, H2BC8, CAPG, RUVBL2, SRP54, EIF4A2, SMC2, MOB1A, STAT3, DRG1, TFRC,
CCT2, RUVBL1, CCT7, TARDBP, ANLN, DNAJA1, EIF4A3, BABAM1, HSP90B1, PSMC6, HNRNPK, PDCD6IP, EPRS1, TPR, RPA1, TUBB, IPO5, RPS3, LRRC40, PSMA5, CAND1, DYNC1H1, SULT1A3, YRDC, MAP2K1,
SUGT1, HSP90AA1, PDS5A, DIAPH2, PTBP1, CCT5, SPR, AIP, MAGED2, KIF11, CEP55, ATP6V1H, CDC73, PPIA, RUFY1, COASY, TRIM27, EFHD2, IPO8, RAVER1, EIF3M, YWHAB, FEN1, TUBB4B, RFC5,
GAPVD1, RNH1, CHD8, HSPD1, EIF2S1, LOC399715, KIF2C, TPM1, ATG3, ARHGEF2, TLN1, XPOT, GATAD2B, PSME3, AKAP8L, GCN1, ANXA7, NIBAN2, KIN, DDT, UBE2K, PARP1, CNOT9, COPG2, PSMC2,
HDLBP, UBAP2L, DIAPH1, CBS, CCT6A, CDK2, DIS3, TUBA4A, SHC1, XPO5, XRCC6, SMARCAD1, RAD50, EXOC2, PFN1, PSMD14, NUMA1, ACTB, MYH9, UBA5, ACTL6A, MAD1L1, ACO2, IPO9, SLX9,
DDX5, CNOT1, FASN, GTF2I, SOWAHC, YWHAE, HSPE1, CCT3, CKAP5, HSPA1A, HLTF, OXSR1, PSMD11, USO1, ANKRD40, RFC2, IPO7, SHOC2, SP1, ORC6, C9orf40, PDCD10, MATR3, HSPA8, DNM1L,
MYL12B, TRIM28, PSMD5, VIM, SMC3, NDRG1, RFC4, ANAPC7, EIF4A1, ATXN10, RPLP0, HSPBP1, NUP93, MAP2K2, DCD, XPO1, NACC1
